Relations of Homo sapiens GPR84 in curated interaction databases, through Pathway Commons

GPR84 interacts with ATP12A (BioGRID) [PMID 33961781]; ATP1A3 (BioGRID) [PMID 33961781]; CERS6 (IntAct/BioGRID) [PMID 26186194, 28514442, 33961781]; COG1 (BioGRID) [PMID 33961781]; DYM (BioGRID) [PMID 33961781]; ECHDC1 (BioGRID) [PMID 33961781]; EI24 (BioGRID) [PMID 33961781]; FANCD2 (BioGRID) [PMID 33961781]; FLOT2 (BioGRID) [PMID 33961781]; GEMIN4 (BioGRID) [PMID 33961781]; IPO11 (BioGRID) [PMID 33961781]; LGALS3 (BioGRID) [PMID 33961781]; LMBR1 (BioGRID) [PMID 26186194]; MPDU1 (BioGRID) [PMID 33961781]; RAB29 (BioGRID) [PMID 33961781]; REEP5 (BioGRID) [PMID 26186194]; RER1 (BioGRID) [PMID 33961781]; SIGMAR1 (BioGRID) [PMID 33961781]; THADA (BioGRID) [PMID 33961781]; TNFAIP2 (BioGRID) [PMID 33961781]; TNPO2 (BioGRID) [PMID 33961781]; TTI2 (BioGRID) [PMID 33961781]; TUBGCP2 (BioGRID) [PMID 33961781]; WFS1 (BioGRID) [PMID 33961781].